# ER stress resistant

Organism: Caenorhabditis elegans
Source: WormBase phenotype annotations

Animals exhibit a resistance to endoplasmic reticulum (ER) stressors such as an accumulation of unfolded proteins or the presence of chemicals that induce ER stress, such as dithiothreitol (DDT) or tunicamycin, compared to controls. This may mean that animals fare better than controls in terms of survival or some metric of health when exposed to an inducer of ER stress.

Genes whose perturbation gives this phenotype (3):
- odr-8 (Ufm1-specific protease): (allele) WBPaper00050013
- cdkr-3 (CDK5RAP3 protein homolog): (allele) WBPaper00050013
- uba-5 (Ubiquitin-like modifier-activating enzyme 5): (allele) WBPaper00050013

Identifier: WBPhenotype:0002634
Parent terms: is a ER stress response variant
